# cellular senescence

Organism: Danio rerio
Source: ZFIN single-gene phenotypes, by affected structure or process
Aspect: biological process

A cell aging process stimulated in response to cellular stress, whereby normal cells lose the ability to divide through irreversible cell cycle arrest.

Genes whose perturbation gives this phenotype (18):
- atp6v0ca (ATPase H+ transporting V0 subunit ca): (increased magnitude) atp6v0ca<hi1207Tg/hi1207Tg> ZDB-PUB-080826-21
- atp6v1h (ATPase H+ transporting V1 subunit H): (increased magnitude) atp6v1h<hi923Tg/hi923Tg> ZDB-PUB-080826-21
- clint1a (clathrin interactor 1a): (increased magnitude) clint1a<hi1520Tg/hi1520Tg> ZDB-PUB-080826-21
- cnot1 (CCR4-NOT transcription complex, subunit 1): (increased magnitude) cnot1<hi4201bTg/hi4201bTg> ZDB-PUB-080826-21
- dtl (denticleless E3 ubiquitin protein ligase adapter): (increased magnitude) dtl<hi3627Tg/hi3627Tg> ZDB-PUB-080826-21; (increased magnitude) dtl<hi447Tg/hi447Tg> ZDB-PUB-080826-21
- eif3d (eukaryotic translation initiation factor 3, subunit D): (increased magnitude) eif3d<hi2230Tg/hi2230Tg> ZDB-PUB-080826-21
- lmna (lamin A): (increased occurrence) WT + MO3-lmna ZDB-PUB-110512-13
- pcgf1 (polycomb group ring finger 1): (increased occurrence) pcgf1<ul1/ul1> (TU) ZDB-PUB-160722-2
- polr2d (RNA polymerase II subunit D): (increased magnitude) polr2d<hi2718bTg/hi2718bTg> ZDB-PUB-080826-21
- polr2g (RNA polymerase II subunit G): (increased magnitude) polr2g<hi3685Tg/hi3685Tg> ZDB-PUB-080826-21
- psm6: (increased magnitude) psm6<zf122/+> ZDB-PUB-080826-21
- psm7: (increased magnitude) psm7<zf123/+> ZDB-PUB-080826-21
- rpl11 (ribosomal protein L11): (increased magnitude) rpl11<hi3820bTg/hi3820bTg> ZDB-PUB-080826-21
- smc1al (structural maintenance of chromosomes 1A, like): (increased magnitude) smc1al<hi1113aTg/hi1113aTg> ZDB-PUB-080826-21; (increased magnitude) smc1al<hi2068Tg/hi2068Tg> ZDB-PUB-080826-21; (increased magnitude) smc1al<hi2327Tg/hi2327Tg> ZDB-PUB-080826-21; 1 more
- smo (smoothened, frizzled class receptor): (increased magnitude) smo<hi2329bTg/hi2329bTg> ZDB-PUB-080826-21; (increased magnitude) smo<hi1640Tg/hi1640Tg> ZDB-PUB-080826-21; (increased magnitude) smo<hi229Tg/hi229Tg> ZDB-PUB-080826-21
- snrpd1 (small nuclear ribonucleoprotein D1 polypeptide): (increased magnitude) snrpd1<hi601Tg/hi601Tg> ZDB-PUB-080826-21
- spns1 (SPNS lysolipid transporter 1, lysophospholipid): (increased magnitude) spns1<hi891Tg/hi891Tg> ZDB-PUB-080826-21; (increased magnitude) WT + MO1-spns1 ZDB-PUB-080826-21; (increased process quality) spns1<hi891Tg/hi891Tg> ZDB-PUB-140627-9
- terf2 (telomeric repeat binding factor 2): (increased magnitude) WT + MO1-terfa ZDB-PUB-080826-21; (increased magnitude) terfa<hi3678Tg/hi3678Tg> ZDB-PUB-080826-21; (increased magnitude) terfa<hi1182Tg/hi1182Tg> ZDB-PUB-080826-21

Further genes annotated to more specific terms (1):
tp53

Identifier: GO:0090398
Parent terms: is a cellular process; part of cellular response to stress
Child terms with annotated genes: oncogene-induced cell senescence (1)
